Organism: Homo sapiens
Source: Probes & Drugs

Targets (4):
- ALDH1A1 (aldehyde dehydrogenase 1 family member A1): biochemical pActivity 4.9
- KDM4E (lysine demethylase 4E): biochemical pActivity 4.6
- MAPT (microtubule associated protein tau): biochemical pActivity 4.7
- TGR: biochemical pActivity 4.3

Compound: PD227834
